# hydroxypyruvate reductase [NAD(P)H] activity

Organism: Homo sapiens
Source: Gene Ontology annotations
Aspect: molecular function
Evidence codes: IDA direct assay; IEA electronic annotation

Catalysis of the reaction: (R)-glycerate + NAD(P)+ = 3-hydroxypyruvate + NAD(P)H + H+.

Genes annotated directly (1):
- GRHPR (glyoxylate and hydroxypyruvate reductase): enables, IDA PMID:10484776; IDA PMID:10524214; IDA PMID:17510093; IEA

Identifier: GO:0016618
Parent terms: is a oxidoreductase activity, acting on the CH-OH group of donors, NAD or NADP as acceptor
Child terms with annotated genes: hydroxypyruvate reductase (NADH) activity (1); hydroxypyruvate reductase (NADPH) activity (1)
